Hey2 (hairy/enhancer-of-split related with YRPW motif 2) (part 1 of 4)
Mus musculus, TFLink, small- and large-scale evidence

Targets (11578):
Top6bl, Sem1, Unc5b, Zbtb41, Izumo4, H2ac6, Sp5, Hacl2, Parpbp, Synj2bp, Vsir, Ppfia3, Cdk5r1, Dap, Gen1, Rassf6, Alyref, Pard6b, Ptpa, Lrriq4, Rnf4, Wnt2b, Eri3, Tktl2, Spata3,
Gatad2b, Eef2, Plcd4, Nmbr, Exo5, Ddit4, Rnf141, Lyrm4, Sdhd, Fyttd1, Macir, Eml3, Ddrgk1, Pigv, Abcc3, Ndc1, Dusp1, S1pr5, Ppp4r3a, Ank2, Jade1, Kcp, Lrfn5, Rnf208, Sema6c,
Krtap4-27, Prelid3a, Gm37240, Pole, Atp5mj, Zfp622, Trip4, Dnajc9, Ddhd2, Suco, Cmtm6, Laptm5, Tbc1d10c, Cdkn2d, Lpin2, Arfgef2, Slc30a9, Tmem164, Zfand2b, Hebp1, Urgcp, Ttll8, Hgs, Supt16, Zic3,
Ncln, Ythdc1, Brox, Rps17, Zmym3, Tmem33, Smc5, Cdc14b, Tdrd12, Fastkd1, Strbp, Prdm15, Smarcad1, Map2, Fasn, Ube2f, Recql4, Fbln5, Tomm5, Prokr2, Efcab9, Pja1, Asns, Mettl1, Zer1,
Slc10a7, Efnb1, Pkib, Mat2a, Rbpms, Castor1, Aldh3a2, Cdca3, Pnrc1, Prss38, Ostm1, Gabrb1, Cep57, Rpgrip1, Kcns1, Invs, Zfp617, Zfp551, Ndrg2, Cbln2, Sprn, Naa11, Kif21a, Rtraf, Cacna1e,
Slco4c1, Tango2, Rcbtb1, Slirp, Sccpdh, Syce2, Atp8b1, Wbp1, Pura, Mapk9, Cox5b-ps, Pdss2, Casr, Alcam, Hmg20a, Fbrsl1, Lpar1, Ebi3, Rpl27a, Itga8, Metap1d, Cdk12, Tmem9, Tatdn3, Elmod2,
Ube2w, Xrcc5, Prss27, Nsfl1c, Anapc7, Apex1, Sf3a2, Trip10, Fbxw5, Nol8, Efnb2, Plekha4, Crebzf, Hs3st4, Six5, Rab3ip, Krit1, Zfp655, Celf1, Nceh1, Dmbx1, Ypel4, Emc6, Tnfsf12, Tmem218,
Sec11a, Rab8a, Cdca7l, Epha6, Eri2, Prkacb, Dusp8, Rap1b, Bltp3a, Me1, Cox16, Slc30a2, Fam110a, Mtmr12, Hopx, Krt10, Fkbp5, Ranbp6, Bcl11b, Enpp2, Gpc1, Zfp28, Naa38, Pomt1, Neurl1b,
Psmc3, Afg1l, Gpx8, Luc7l3, Fn1, Snx6, Dlgap4, Il1rapl1, Ttc38, Srf, Ankrd9, Arfgef1, Tmem231, Nup153, Sphk1, Cep85, Fhip1b, Plaat1, Apc2, Trim23, Camk2n1, Rnf152, Wdr81, Atp5mg, Tmt1a,
Deup1, Tmem107, Tmem266, Wdr17, Gabrb3, Wipi1, Nop53, Slc16a1, Cfap20dc, Ubxn2b, Sema3e, Slc4a2, Sema4c, Fbxl9, P2rx7, Tex22, Zfp2, Stard9, Dclk1, Ankfy1, Rps6ka1, Zfp51, Abcd3, Ddx24, Cnksr3,
Cggbp1, Exoc6b, Abcg1, Rln1, Pkdcc, Il10rb, Cstb, Rev1, Rps27a, Cmss1, Eif2ak4, Bcor, Plcl2, Sirt3, Galnt1, Caprin2, Zfp846, Abhd14a, Paxbp1, H2-Q10, Piwil2, Gja4, Mfsd1, Il13ra1, Ctdnep1,
Tmem253, Cep104, Paxx, Rab20, Atf6, Fancl, Scnn1g, Smurf1, Mylpf, Adgra3, Dph5, Ywhae, Cip2a, Plp2, Ubl3, Prelid1, Lamp1, Tvp23b, Ube2v2, Nubp1, Mydgf, Rps18, Coa5, Zc3h10, Pimreg,
Tm2d1, Carns1, Helq, Cnih3, Isg20l2, Atic, Mast1, Gabrd, Vwa5b1, Pcsk7, Zfp692, Cul2, Elmod3, Pex6, Mfsd2b, Pbx1, Lrrc10b, Tbc1d9b, Nxph4, Dbi, Crb2, Cisd2, Slc6a3, Nuak1, Eif2b2,
Capza2, Rpl7l1, Ctnnd1, Prxl2a, Serp1, Mtf2, Washc1, Foxf2, Otop1, Dcaf13, Ube2g1, Krtap29-1, Rab40b, Ggt7, Nedd9, Agbl4, Rbm18, Csnk1g3, Smpd3, Bora, Gm28539, Atp1a3, Dcaf10, Cpm, Mrps10,
Ap1ar, Gm10720, Trappc14, Sdk1, Dlst, Rint1, Vps29, Prkra, Tom1l2, Uchl5, Cln6, Tent5c, 2200002D01Rik, Rec114, Bysl, Exo1, Gm29609, Mcfd2, Pip4k2c, Kif23, Mcc, Zfp784, Mrpl13, Tspan12, Zfp420,
Hipk2, Cdc42ep1, Dusp14, Mak16, Ar, Phlda3, Ankrd13b, Spryd7, Gphr, Spink10, Rbm33, B4galnt3, Snx11, Tgfbi, Nav2, Psmd13, Uqcc4, Ubn2, Bcl2l11, Lama5, Ecd, Gsdme, Gna11, Eif4b, Arl15,
Atrx, Klc4, Furin, Rcc1, Sh3kbp1, Tmem106a, Cd46, Ccdc61, Prps1, Kirrel1, Lrp2bp, Armh4, Setmar, Rbm4, Cep55, Dpagt1, Yap1, Tlcd4, Gm27029, Aph1a, Ift57, Ppp1r3d, Ipo9, Mpp2, Rlf,
Sgpp2, Tenm4, Tnfrsf22, Pdhx, Plcxd2, Ift52, Bphl, Trpm4, Ogfod2, Etfb, Brd4, Pank1, Nek11, Fbxo44, Fam114a1, Morc1, Mbnl2, Ccdc25, Imp4, Ankrd6, Atp1b3, Ica1l, Zfp946, Thnsl1, Rplp2,
Arhgap6, Cct6b, Piwil1, Matn2, Gstm5, Cth, Pnck, Ppp1r21, Cd47, Dpm1, Bdp1, Dclre1b, Lcor, Psmc5, Bcan, Tm9sf3, Eaf2, Ttc7b, Cyb5b, Arg2, Ccdc149, Tuba1b, Stk39, Rgs9, Togaram1,
Sec61b, Tmem119, Chchd7, Cpsf3, Rab18, Abca12, Sez6l, Nicol1, Dxo, Tmem238, Mtif2, Wdr5, Slco4a1, Bach1, Zfp30, Ndufaf4, Grin3b, Gpr85, Lipt2, Grm2, Mfap3, Ube2m, Eif2ak2, Shcbp1, Sh3bp4,
H2bc21, Mettl4, Pak4, Scrt1, Sin3b, St8sia1, Tfeb, Ppp1r3f, Abi1, Smoc1, Ucn, Rbfox3, Hsf4, Aimp2, Gak, Csde1, Spdya, Mon1b, Upk3a, Zscan26, Cox5a, Dync2h1, Aqp5, Lasp1, Zcchc8,
Pcsk2, Clns1a, Epha5, Elf1, Tbcd, Gli2, Senp3, Man1b1, Ep400, Tfg, Swt1, Asphd1, Eef1g, Kptn, Rnf185, Lix1l, Lxn, Cmtm3, Jakmip2, Cad, Phf8, Ypel3, Cant1, Mpi, Bicd1,
Prkd3, Psd, Fbxo7, Gtpbp10, Rbm17, Bloc1s6, Pex11a, Rasal3, Loxl1, Acadsb, Tesk1, Map1lc3b, Gprin1, Slc35c1, Mettl9, Gcnt1, E2f7, Cbarp, Appl1, Ppp1r12a, Elp5, Arap1, Wtip, Otud6b, Dio3,
Tacc3, Farp1, Med16, Arhgap29, Ski, Abcb9, Pagr1b, Lysmd1, Stum, Hpcal4, Heyl, Armc9, Cdk9, Ppm1d, Dut, Begain, Ogg1, Lhx6, Ezh2, Slc46a1, Eloa, H3-3a, Xntrpc, Ncor2, Tesc,
Zkscan17, Smim18, Sack1g, Kdm3b, Gng5, Lyrm7, Ifitm10, Gm10718, Ackr3, Rad54l2, Cln8, Add1, Mctp2, Etfa, Dhrs3, Pptc7, Pdxk, Cbx7, Mdga2, Aldh18a1, Trim17, Tmem50a, Il6ra, Catsper1, Rnf103,
Macrod1, Mob3a, Vps35l, Ddx55, Spice1, Map1s, Cox7a2, Knop1, Pdp1, Rcn2, Sypl1, Prm2, Psd3, Krt33a, Mafk, Ccdc181, Tmem132b, Cmtr2, Rab11fip3, Sbspon, Cyp4x1, Tbl1xr1, Aco1, Metrn, Vav2,
Serbp1, Adss2, Ildr1, Coa8, Acbd5, A730061H03Rik, Atp2a2, Gls2, Rnf126, Mxra7, Strn3, Mlf1, Cenpn, Tbc1d14, Marchf5, Sh3bgrl2, Mat2b, Axin2, Cnot6l, Srebf2, Zfp398, Psap, Atxn7l3, Pnpla2, Syt7,
Gm11627, Fkbp7, Styxl1, Cenpk, Cox20, Spag16, Dclk2, Gm11168, Zc3h18, Cfap57, Rplp0, Map3k6, Draxin, Ighm, Fgf17, Dpp4, Tmsb4x, Tirap, Sgms1, Lbhd1, Hsd17b10, Slc46a2, Cog8, Hace1, Slc9b2,
Nudt6, Rpn1, Msl2, Arl8a, Zbtb8os, Usp22, Tor1b, Ilf3, Gtf2h1, Hnrnpll, Mcoln2, Hs3st3a1, Gm28778, Adipor2, Drc1, Lrr1, Fhdc1, Kcnn4, Eif3i, Grb2, Tedc1, Rps15, Golga2, Stox1, Epb41l4a,
Jmjd7, Fzd4, Gm20715, Slc25a27, Jam2, Calhm5, Phf23, Pdia3, Apc, Gfod2, Usp13, H1f10, Zfp799, H2ac4, Flrt2, Rpl4, Anxa4, Nckap5l, Etv1, Pcgf5, Fam91a1, Nudt16, Spaca3, Tmem74b, Pelo,
Syt15, Actl6b, Ggact, Abca17, Rnf138, Ggta1, Faap20, Txlnb, Mitf, Tmem116, Arhgef9, Kcnn2, Tmem263, Khsrp, Map2k6, Htr6, Gid4, Adgrl3, Tjp2, Rnpepl1, Orai2, Fbxw2, Mis12, Rab27a, Slc25a25,
Pitpnb, Prdm13, S100a10, Mospd2, Cfap119, Klhl22, Aebp2, Ctbs, Rph3a, Tmem150a, Hadh, Sgsm2, Kctd5, Fgf15, Fancd2, Timp3, Iqcb1, Ptk2, Sstr2, Rrbp1, Apob, Smc6, Vps51, 2610042L04Rik, Mlec,
Nipsnap1, Tubg2, Hoxa7, Maskbp3, Ppp2r1b, Chchd6, Hook1, Slit2, Myl6, Brca2, Hnrnpa3, Csnk1a1, Ppdpf, Cd276, Ubash3a, Hmga1, Hmcn2, Cox15, Irx1, Lnx2, Top2b, Mob1a, Sp1, Mzt2, Ccdc162,
Inpp5f, Ppp1r10, Ankrd35, Arhgdig, Pip4k2b, Acsbg1, Onecut2, Eno2, Fmo9, Xaf1, Glt28d2, Cep112, Tmem106c, Scn4b, Ptgs2, Cpe, Trappc2b, Itsn2, Tmppe, Fam168a, Pcolce, Rpl10, Saraf, Hspb1, Zfp953,
Sstr5, Tbpl1, Adamtsl1, Fkbp9, Mgst1, Proser2, Arid5a, Numbl, Ncam2, Alg8, Zfp251, Itga2b, Dlk2, Slc25a51, Akt1s1, Gdap2, Mvb12b, Tigar, Rexo4, Ankrd16, Morc3, Lamtor2, Itgb7, Plekho2, Myl6b,
Hook3, Rnf150, Gatad2a, Gatd3a, Efr3b, Mtmr9, Slc18a3, Gng2, Hmgb3, Htr1b, Megf6, Nlgn1, Slc25a33, Ncf1, Ptrh1, Mkks, Nacad, Zfp977, Cmip, Tfam, Scd2, Kat2b, Uqcrb, Vegfb, Polh,
Trim9, Trp53i13, Mapk1, Cldn7, Lgmn, Cdo1, Dffb, Zfp935, Tstd3, Disp2, Cops6, Prkg2, Psmc3ip, Mtnd2, Knl1, Map3k8, Pnkd, Rad51c, Lsg1, Xylt1, Iqcf3, Zfhx3, Bhlhe41, Sh3glb2, Mrpl38,
Dzip1, Usp30, Per3, Ociad2, Sec62, Gjd2, Iqgap1, Ropn1l, Xrcc1, Lingo1, Prkdc, Mgat2, Jade3, Atl2, Atp5f1d, 2310057M21Rik, Psd4, Slc35f5, Actn2, Ociad1, Gm20422, Prpf4, Saxo4, Pycr1, Dscaml1,
Fam53a, Sms, Gpr68, Blcap, Lamb2, Lgals1, Nkain4, Ccdc110, Rab3c, Slc72a1, Iqck, Tmem198b, Man2b2, Acbd4, Abi2, Ptpru, Jarid2, Arhgap21, Sh3yl1, Csf2ra, Gm10840, Prkcb, Hikeshi, Sfxn1, Nmu,
Ptms, Ttc8, 1500011B03Rik, Sack1c, Spns2, Dbnl, Gnptg, Ints13, Snap47, Barx2, Tada2a, Vegfc, Pou4f1, Vip, Rac1, Cap1, Cybc1, Ephb2, Chst10, Nell1, Atp2b3, Prmt2, Junb, Cnrip1, Sh3gl1,
Ccdc51, Mamstr, Parp2, Nsmce4a, Hars2, Rpl31, Ipo8, Gpr158, Clip2, Pcid2, Polrmt, Fkbp8, Tspan15, Lmbrd1, Axdnd1, Mpp3, Cep295, Tmed4, Ktn1, Mro, Sntb2, Zbtb21, Hid1, Isca2, Pik3ap1,
Per2, Haus3, Pign, Adamtsl5, Etfdh, Alg14, Relb, Ddn, Dhrs7, Armc1, Kcnc4, Mars2, Kif3a, Zbtb14, Itga6, Dnm2, Tal2, Nrp2, Hmox2, Wnt11, Dnajb6, Nab1, Agl, Dbt, Dzip1l,
Abhd18, Cyb561d1, Acot1, Tbc1d22a, Parva, Dppa2, Csnk1g2, Setd1b, Bicc1, Rabl6, Pald1, Emilin2, Galnt11, Wbp4, Slc75a1, Rhbdd2, Gosr2, Slc48a1, Sft2d2, Copz2, Ark2c, Tmsb10, Atpaf1, Slc13a3, Ikbkb,
Gm20695, Elovl1, Ugp2, Zfp277, Oasl1, Susd2, Rnf113a2, Fam13c, Prpsap2, Samtor, Mrpl9, Plekhg3, Sec63, Srsf4, Wsb2, Ikzf5, Hus1, Kiaa1522, Dusp18, Kdm1b, Kcng1, Dmrtc2, Afap1l2, Lhx1, Ndrg1,
Dennd2c, Slc27a3, Ciao3, Katnip, Flywch1, Bcl11a, Msi1, Pwwp2b, Anapc1, Plod2, Bbs5, Depdc5, Slc30a5, Ophn1, Mettl16, Mvd, Sharpin, Uggt2, Micu2, Timcc, Ankrd50, Clk4, Supt20, Asic3, Prpf38b,
Marchf1, Prss35, Tnfaip2, Spast, Bcas3, Smyd5, Zfp335, Ryk, Snx7, Opcml, Klhl12, Prob1, Prrc2a, Apbb2, Dyrk3, Mapda, Tmx1, Crybg2, L3mbtl4, Pds5a, Nebl, Terf1, Cdc16, Galns, Chchd2l2,
Rnf220, Fras1, F5, Ivns1abp, Eml6, Xylt2, Zbtb48, Barhl1, Ddi2, Ucp1, Heatr6, Twnk, Inpp1, Svop, Cntnap5b, Ccdc167, Mtfmt, Tcp11, Ism1, Lpcat1, Adgrg5, Oard1, Palmd, Exd2, Rpl23a,
Batf3, Prcd, Gla, Csnk2a1, Stra8, Ubtd1, Nphs2, Fbh1, Usf3, Fam220a, Stub1, Eif1b, Ctsf, Snapc4, Ap4b1, Cfap45, Fuca1, Atp9b, Stat5b, Rimbp2, Sh3bgrl3, Pkd2, Tmem47, Iars1, Stk17b,
Tubg1, Trp53bp2, Dlk1, Pls1, Slc11a2, Cyp1a1, Tmed8, Tfcp2, Fam241a, Vldlr, Zfp988, Srp9, Vgll3, Lrrc56, Sned1, Tapt1, Lamc1, Isl1, Nxnl2, Cdc26, Adat3, Arrdc3, Btbd10, Bola3, Gphn,
Ptdss2, Tph2, Ccdc34, Hck, Garem1, Mphosph10, Ppp1r14b, Prickle1, Rpsa, Cpd, Sdf2, Kcnc1, Dnajc17, Dnajb1, Cd82, Ap2m1, Lrrc57, Ahrr, Asic2, Odad4, Kank4, Setd3, Rpl5, Sycp3, Onecut1,
Slc1a5, Nr6a1, Nxph3, Pthlh, Sult2b1, Gtf2h5, Limd1, Zfp943, Utp20, Rabl2, Sgpl1, Lrriq3, Smim13, Adat2, Ppp2r5e, Morn1, Bbs9, Ppp2r2c, Tmem229b, Phf20, Gm37988, Syde1, Mier1, Birc7, Cpox,
Hoxb6, Accs, Ephx4, Tymp, Dhx37, Tmc7, Me2, Dock4, Trim11, Edc4, Rnf115, Reep6, Atp2a3, Gsdmd, Cfap36, Gtf2a1l, Ang2, Synpo, Wdr18, Diaph2, Jkamp, Suv39h2, Eif4ebp2, Sec13, Magi1,
Slc16a5, Add3, Shq1, Rnaseh2c, Kcnq4, Ampd3, Rhpn2, Dhx34, Twsg1, L1cam, Mturn, Erbb2, Cyth2, Rad51ap2, Prrt1, Spsb1, Rfx3, Clic5, Angel2, Dpep1, Raet1e, Zfp566, Zfp157, Aacs, Chsy3,
Rundc3a, Ccdc91, Prelid2, Nrg1, Ahnak2, Gnl1, Ndufb9, Epn1, Zpr1, Zfp26, Prdm14, Trim67, Pfn2, Trafd1, Frrs1l, Rps14, Fam53c, Trim52, Eed, Ap4m1, Olfml3, Plekhm3, Evl, Cog4, Fgf18,
Catsperg1, Tex264, Atrn, Six1, Pex7, Eif4g2, Lfng, Kbtbd12, Ift38, Epha1, Nek5, Gpr83, Msln, Esrrb, Jak1, Hdac6, Ehd2, B3galt1, Tex14, Cul9, Zhx3, Brap, Plaa, Cacna1i, Rita1,
Hic1, Gtf2a1, Sbds, Prrg3, Riox1, Cacnb1, Nsrp1, Mrpl49, Polr2l, Fkbp1a, Ermp1, Trmt5, Ildr2, Rabggtb, Decr2, Arcn1, Mrpl20, Otud7b, Pxt1, Mob1b, Cbll1, Aqp9, Slc35e1, Alms1, St13,
Tubgcp6, Inip, Cd37, Plcd3, Dennd2a, Slc9a1, Drosha, Col18a1, Selenok, Gpalpp1, Entpd2, Actrt3, Stc2, Pgpep1, Psmd3, Mapk7, Ywhag, Trappc13, Rab7, Vmn1r4, Plekhm1, Lrrc20, Tldc2, Rubcn, Mkln1,
Mdm2, Spata17, Hif1a, Supt3, Prr16, Tfcp2l1, Tspan17, Mlana, Commd3, Llgl2, Rims4, Ca2, Cpne2, Thoc2l, Nt5c2, Mfn2, Tafa3, Epha4, Wnt3, Mmp14, Zc3h12c, Osbp2, Cndp2, Klhl15, Fpgs,
Epha8, Actr1b, Pcbp4, Commd5, Qrsl1, Tpra1, Dusp13, Gkn2, Oprm1, Dusp6, Gm28047, Gabarap, Slc18b1, Echdc2, Adat1, Nexn, Mief2, Kctd17, Tcam1, Fblim1, Dhcr7, Cd59b, Cpt1a, Slc12a5, 1110004F10Rik,
Tceanc, Kat8, Best3, Tpd52l1, Foxl2, Thsd4, Ubn1, Nqo1, Rybp, Gng13, Neu2, Sh3d19, Dnm3, Dppa5a, Mul1, Elovl2, Fam89a, Kdm3a, Sema7a, B4galnt1, Pjvk, Nr4a3, Simc1, Cldn23, Arf3,
Dok7, Bin2, Ppp3ca, Gpat4, Fbxo3, Cdr2, Edem2, Ormdl1, Wdr7, H2bc3, Mlh3, Mterf4, Ttc39d, Arnt, Sntg1, Ldlrad3, Slc35a1, Dock5, Yipf2, Actn1, Tada2b, Adnp2, Tor1a, Tdp1, Svil,
Lrrc24, Klf16, Gabra1, E2f8, Dpy30, Dgcr8, Mapk4, Galnt7, Kif19a, Map2k7, Sec31a, Rassf3, Cpsf4l, Cept1, Rbbp7, Lgalsl, Sf3b4, Zfp715, Letmd1, Cdh3, Atrip, Abl2, Pgm1, Arhgef1, Snapc1,
Carf, Sorl1, Aldh1a3, Srrm1, Dpy19l2, Ube2o, Nsg2, Impdh2, Rps19bp1, Ndufb7, Mrc2, Max, Duoxa2, Sema6b, Rnf114, Mrps18a, Dcaf8, Rfk, Tsacc, Slc31a1, Zfp958, Nrip1, Trabd, Fstl3, F2r,
Rab33b, Slc25a23, Prn, Fam169b, Mdm4, Nxn, Hexim2, Gnb1, Slc10a4, Ccdc170, Cdk13, Rmc1, Eif2ak3, Lmo3, Phlpp1, Dcaf6, Rragd, Whr1, Ddb1, Slc24a2, Lpl, Gm28042, Ighmbp2, Tex30, Nkd2,
Zkscan2, Poglut1, Gm49486, Grin2b, Grpel2, Bik, Zfp296, Zfp668, Slc52a3, Mad2l1, Nfkb2, Lcat, Macf1, Scap, Doc2a, Tspan5, Rad52, Tcaim, Ptprd, Ubtd2, Ercc6l2, Ccdc17, Ccdc74a, Mtss2, Alg10,
Plppr3, Nipal2, Crhr1, Yjefn3, Cnn2, Mettl27, Ppp1r11, Cass4, 3110082J24Rik, Zbtb1, Cacng6, Alkal2, Kcnk5, Inava, Cdh7, Prdm9, Zfp385c, Rflnb, Polr3d, B9d1, Gm20517, Cramp1, Leng9, Ptx3, Mrto4,
Wnt5b, Gata5, Ndufs3, Abhd10, Hkdc1, Nbn, Lrrc46, Kif26a, Cage1, Mxd4, Srxn1, Ifitm3, Rpp25l, Pdk2, Trim71, Dlg4, Nr1d2, Entrep1, Ube2b, Zfp790, Traip, Ndufb2, Cldn6, Sypl2, Ttc9b,
Itm2b, Gpatch4, Amd1, Slc47a2, Cinp, Rab11fip1, Inhca, Naa30, Mei4, Med13, Fndc3c1, Bace1, Otp, Hps5, Amhr2, Ccar1, Btbd19, Ascl4, Dgcr6, Nudt19, Cenpv, Psen1, Tsen2, Sapcd2, Pou4f2,
Spo11, Mob2, Nfe2l1, Zfp771, Fah, Zcwpw1, Ak4, Cfap69, Uprt, Plgrkt, Jmjd6, Dennd1b, Htra4, Qdpr, Ptpn21, Prps2, Sarnp, Srl, Cyb5r2, Tcerg1l, Dazl, Tmem63b, Hycc1, Sox7, Rnf6,
Zbtb47, Rnf128, Gcc1, Eya1, Mrps11, Zranb3, Nsf, Phospho2, Pttg1, Tmem237, Cebpzos, Cbx4, Eepd1, Nectin2, Mpp4, Pros1, A430033K04Rik, Cxcl16, Gab2, Pnn, Rcan1, Ppm1m, Ehhadh, Ciart, Cyp2u1,
Clpp, Tm4sf5, Cdh2, Pth1r, Otub2, Mapk6, AW554918, Zfp513, Cryl1, Nhlrc2, Cbl, Iqgap2, Dok5, Hsd17b2, Tmprss13, Nim1k, Dtnb, Senp2, Mtco2, Ablim2, Gatd1, Sel1l3, Cdh8, Ppm1a, Yipf6,
Rlim, Sprtn, Mal2, Exoc7, Pgap3, Spdye4b, Rgcc, Gm26596, Prkcd, Pacc1, Arhgef11, A330017A19Rik, Wars1, Sp4, Rab32, Fgfbp1, Pde11a, Tial1, Hsp90aa1, Tmx4, Ccdc134, Ttc3, Mrps6, Cnot7, Hdac9,
Vps54, Cog3, Fbf1, Fam120a, Mpnd, Plekha7, Pidd1, Cdk5rap1, Krt86, Adgrl2, Wdr89, Dhx9, Nol6, Stk32c, Ptpn14, P4ha2, Kansl2, Desi1, Gm20431, Akap8l, Pank3, Tssk3, Slc26a2, Pls3, Piezo2,
Sync, Slc25a11, Unk, Gmnn, Fubp1, Lifr, Tmem191, Hscb, Prex1, Pfdn6, Mmp25, Fscn1, Arhgef12, Tent2, Spg21, Rfc3, Ube2ql1, Ddit4l, Pde12, Tnfsf9, Grik5, Suz12, Vma21, Ndufs7, Odf2,
Slc39a13, Sqstm1, Arpp19, Megf8, Sft2d1, Sh3bp5l, Yme1l1, Cryzl2, Rps2, Rab4a, Nme1, Mmp11, Mzf1, Tmem98, Hectd2, Zfp937, Cldn12, Atf7, Lgals8, Mme, Kctd18, Nhsl2, Def8, Prkar1a, Sec24a,
Senp6, Dgat2, Dusp16, Clec16a, Tmem63a, Gtf2f2, Sh3bp2, Shprh, Grpel1, Pi4ka, Pfkfb4, Flvcr1, Megf11, Pfn4, Dpysl3, Dna2, Fiz1, Zfhx2, Akap10, Mon2, Oxr1, Dnal1, Ltbp2, Eogt, Tmem240,
Hsph1, Blm, Zgpat, Gucd1, Tmem198, Paqr9, Fam76a, Hyou1, Wnt3a, Ccdc177, Lyset, Scaf8, Fbln7, Tjp1, Phf21b, Esrp2, Kcnab3, Mtmr1, Lrrc42, Syn2, Zfp646, Pafah2, Gja3, Gdf9, Golga1,
Supt5, Catsperz, Sgce, Klhl32, Fgf3, Ppp5c, Tsr1, Ntan1, Plppr1, Panx2, Rbms2, Eif2a, Txnrd3, Cplane1, Neil1, Map4, Pmepa1, Mepce, Cutc, Crygn, Dnajc8, Kcnk15, Trp53inp1, Zfp282, Lpar2,
Pcp4l1, Dus4l, Bacc1, Pdcl3, Tmcc2, Xpa, Setd5, Tmem106b, Cep97, Ptgr2, Rxrg, Usp2, Tmed2, Gse1, Il1r1, Bud31, Psmd4, Akt2, Hnrnph3, Mtg2, Brf2, Rasl10a, Rfng, A830005F24Rik, Gm10644,
Crb3, Selenot, Usp14, Clcn3, Irf2bpl, Tlcd1, Rps29, Tmtc1, Irf2bp1, Snx30, Praf2, Fam124a, Tfap4, Dpp7, Dtwd1, Pex5l, Pxylp1, Slc35a5, Trappc2l, A2m, Bend4, Krtap10-34, Taf4, Vps41, Gpn3,
Mapk12, Ybx1, Dusp3, Camk2d, Atf6b, Herpud1, Kbtbd2, Lpp, Tmed3, Mmd, Htr5a, Rangrf, Pex5, Caap1, Wdr82, Wbp2, Arf6, Sec22a, Brca1, Alox5, Irf5, Filip1, Laptm4b, Ush1c, Zswim3,
Stx1a, Fosl2, Sash1, Cox19, Son, Xkr8, Morn2, Oat, Ttc21b, Slc45a3, Spaca9, Ptrhd1, Plekha1, Cdk2ap1, Ednrb, Stk10, Coq6, Exosc5, Lgr6, Sik2, Pheta1, Cflar, Dmtf1, Egr4, Ccnd3,
Prrc1, Grm1, Amigo1, Gnpnat1, Ptp4a1, Agpat1, Celf6, L3mbtl2, Rbpj, Csrnp3, Bcl2, Mov10, Dync1h1, Mest, Zfp605, Rps12, Adsl, Fra10ac1, Raph1, Adamts9, Med22, Tcea3, Gm10203, Pdgfd, Cul3,
Pitx3, Galt, Atp11c, Kif1c, Fdx2, Timm10b, Dcaf12, Tgm3, Kat14, Ggt1, Tbc1d19, Stard7, Ndufc2, Csrp3, Trim13, Golgb1, Ap5s1, Steap2, Il4i1, Pnrc2, Xpr1, Snx24, Upp1, Usb1, Nol9,
Magea14, Atp6v1g2, Nipa2, Tmpo, Sec14l1, Snx15, Ccdc191, Taf12, Irgc, Grhl3, Zgrf1, Nr1h3, Fbxo22, Aldh1l1, Pggt1b, Sdad1, Sbno2, Ndufb11, Hps4, Chst8, D430041D05Rik, Ppp1r12c, Tbc1d8, Dnah1, Tet2,
Syvn1, Moap1, Stat3, Wdr13, Tbc1d8b, Kpna3, Emc9, Ino80d, Zfp318, Hnf1a, Ssna1, Ibtk, Grin2a, Usp43, Acap2, Sptbn1, Dyrk1a, Dip2c, Zfp414, Rgs7, Meis2, Srprb, Cd99l2, Nub1, Pofut2,
Man2a2, Pierce2, Pdzd8, Hras, Trappc6a, Zfp324, Zdhhc20, Anks1, Hspe1, Ncoa1, Park7, Mertk, Fmn2, Derpc, Idnk, Fhod1, Stag1, Nufip1, Zfp219, Corin, Bbc3, Dexi, Anapc10, Taf6, Calm1,
Gna13, Slc25a14, Ppl, Azi2, Dync2li1, Wars2, Dync1i1, Patj, Npepps, Flna, Orai3, Thsd1, Dbndd2, Slc23a2, Tsga10, Ppt1, Gm26938, Ccm2, Mpped2, Rfc4, Satb2, Samhd1, Capza1, Cast, Ccnl1,
Tbc1d17, Nkiras1, Fbxl3, Tmem222, Ascl1, Ankrd39, Nudt1, Slc34a2, P3h1, Paqr6, Pvr, Gpam, Tada1, Matcap1, Gnai1, Teddm2, Sec61g, Fhl3, Arid3c, Cntnap5a, Cntnap1, Gfm2, Casp8ap2, Fbxo30, Srpra,
Agtr1b, Rgs10, Stk40, Abcc8, Fzd7, Phf3, Fbxl12, Zfp428, Kcns3, Cmklr2, Uqcc2, Stk24, Lmtk3, Rmnd5a, Pcsk5, Septin10, Fmnl3, Tmem132a, Rps25, Zfp382, Aire, Lpin1, Slc2a1, Gtpbp2, Sdhb,
Top3a, Cd59a, Gclc, Wdhd1, Gpr180, Syde2, Cct7, Ddx43, Pag1, Hmgcs1, Flii, Plin2, Xk, Foxr1, Commd7, Slc25a53, Ak2, Ormdl2, Rpain, Tspoap1, Tcf12, Orc3, Zfp458, Ccdc93, Tsnax,
Plag1, Ufsp1, Sppl3, Dnaja2, Chmp1a, Zfp940, Casp2, Kif1b, Pygo2, Ecpas, Dlx5, Ankef1, Zfp960, Tctn1, Enc1, Spryd3, Jph3, D930020B18Rik, Irs1, Gldc, Dst, Cacna1h, Clptm1, Cdpf1, Slc66a1,
Grip1, Calb1, Agpat3, Hhatl, Cdc25b, Grk6, Idh2, Naa16, Trappc8, Syngr1, Ugt8a, Rwdd1, Wdr27, Dmrt1, Arhgef10, Apoe, Cbfa2t2, Tmem45b, Mtfr1l, Mtnr1a, Cenpo, Atp5f1e, Gchfr, Fancb, Armc8,
Slbp, Psmd12, Zfp319, Neu3, Ppp1r3e, Scrn1, Smarcd1, Esrra, Ccdc92b, Gpr156, Chd5, Slc7a4, Fam107b, Fam199x, Cys1, Unc80, Mkrn2, Zfat, Ubxn2a, Tmem177, Tbc1d24, Aftph, Hnrnpc, Hpdl, 5730596B20Rik,
Akap17b, Mblac2, Ap1b1, Eps15l1, Smarca5, Polk, Dmrtb1, Ier3ip1, Trp53rkb, Mlh1, Nptx1, Stx4a, Trpm2, Trmt9b, Rab11fip2, Otud1, Pelp1, Gps1, Cecr2, Rrp36, Akain1, Mcat, Nt5e, Gm10447, Zfp82,
Aox1, Rapgef2, Ube2z, Gle1, Rpl9, Gabra4, C2cd3, Enoph1, Hoxd8, Plpp3, Lyst, Mxi1, Phlda1, Ctnnbip1, Sir2l1, Pik3r6, Pigu, Pnma8b, Zfand4, Ctbp1, Peli2, Ofd1, Mmachc, Rusc1, Dynlt1,
Sfrp2, Slc25a28, Ank3, Scnn1a, Birc2, Bmal1, Dnmt3b, Pip4p1, Rigi, Ankrd54, Zfp24, Rpl28, Kctd2, Eif5a2, Rhot1, Ankzf1, Rgs11, Eda, Zdhhc22, Selenoo, Xndc1, Mkx, Nucks1, Rfc1, Ppm1f,
Ccdc9, Ccdc22, Net1, Mrpl33, Extl2, Npffr1, Kank1, Gfra4, Tnip2, Frem1, Syt14, Pex3, Pcdhac1, Pde8a, Pigh, Tmem167, Plxna1, Pnkp, Bhlhe40, Mtmr7, Ifitm5, Spry1, Ccnf, Rpap1, Smarce1,
Yif1a, Igfbpl1, Decr1, Mettl14, Odad3, Crtc1, Nup42, Glrx, Plekhg4, Rbck1, Klhl3, Gdf1, Ube2c, Psmd1, Scamp3, Zfp7, Ddah2, Hibadh, Slc37a1, Cdc42, Prss16, Adarb1, Map9, Mia3, Manf,
Cstf3, Clhc1, Adad1, Nefl, Gpr4, Pik3ca, Pcnx3, Mt1, Snrpn, Gstm7, Gpr88, Rdh10, Depdc1b, Or2y15, Sfr1, Rad54b, Pmm1, Zfp941, Tmem175, Dcaf11, Slc38a6, Srd5a3, Tgs1, Itpripl1, Dvl2,
Fmo1, H2ac22, Btf3l4, Mast4, Rps23, Mogat1, Csrnp2, Tns1, Tsr2, Tub, Nek2, Smim8, Alox12b, Slc23a4, Pgm5, Rhbdf2, Psma6, Tpt1, Nkrf, Trmu, Ankrd46, Anxa3, Slc7a14, Rpgrip1l, Celf2,
Bptf, Gpat3, Pbx2, Tesk2, Abitram, Tctn3, Zfp316, Rrp15, Mms19, Exd1, Abca2, Mtg1, Asb7, Zmynd8, Pop4, Slc7a5, Hipk1, Hacd2, Rmdn3, Magoh, Slc25a1, Nelfa, Bbs12, Hmbs, Myt1,
Ccdc126, Cfap410, Pdss1, Mark1, Rufy2, Med9, Ttc21a, Spats2l, Tulp2, Mrs2, Hand1, Cenpc1, Syt9, Esp8, Nuak2, Pik3cb, Fbxo39, Tmem169, Pter, Rasgrp3, Tgm2, Sh2b3, Sanbr, Nacc1, Slc35b4,
Tbc1d16, Anxa2, Ireb2, Cspg4, Fcor, Dnm1, Gng10, Atcay, Edaradd, Alkbh5, Polr2i, Gamt, Mfsd6l, Serpina3i, Pla2g7, Bcl7a, Chmp2a, Slc12a8, Aif1l, Bcorl1, Hdac7, Map3k14, Rrs1, Tmem219, Zhx2,
Pea15a, Haus2, Zfp827, Arfip2, Mtus1, Adad2, Ttll4, Spryd4, Mageh1, Tnfrsf9, Syt11, Layn, Clcn2, Ccdc6, Tbrg1, Dpy19l4, Spata2l, Ift80, Mfsd11, Lrch4, Mrpl47, Irx3, Cmklr1, Cldn3, Ywhab,
Nfkb1, Morc2a, Susd6, Mafg, Trim2, Cfap300, Gon7, Dydc1, Ap1s3, Bcr, Nudt13, Rnf14, Smo, Hook2, Tsc22d2, Cebpz, Zfp27, Meiosin, Mapk13, Kif15, Kif12, Paqr7, Cyfip1, Malsu1, Iglon5,
Ash2l, Scube2, Hoxc6, Ldha, Cep192, Espn, Niban3, Ube2l3, Axl, Pkd1l2, Efhd2, Ddx51, Ube2d3, Stap2, Trpc4ap, Rab1b, Terf2ip, Kirrel3, Hagh, Ddx46, Dixdc1, Zfp521, Map4k2, Aldh4a1, Asap1,
Galnt17, Stk25, Rtkn2, Nsg1, Slc22a21, Glp1r, Grb14, Naa60, Washc5, Phactr3, Vps26a, Nfyc, Zmym4, Or51r1, Slc9a6, Bdh1, Sp3, Atp11b, Aak1, Copb1, Pld1, Rad17, Rfwd3, Mettl15, Ascc3,
Slc9d1, Gtpbp6, Exph5, Twf2, Rerg, Mprip, Ywhah, Rnf144b, Pou4f3, Dapk3, Oaz1, Tbcc, Crkl, Fbxl7, Ssmem1, Kmt5b, Sra1, Banp, Zdhhc6, Pole4, Fgf22, Adam22, Trappc2, Sox5, Mgmt,
Met, Cby3, Nphp1, Polr2a, Mmgt1, Ubxn8, F2rl1, Pick1, Zfp709, Gulp1, Trim7, Kcnh6, Mical2, Rnpc3, Agbl5, Klhl18, Slx1b, Uchl3, Lman2l, Myh9, Cfl1, Ip6k2, Zdhhc9, Selenow, Gm9996,
Fndc11, Itga11, Mipol1, Apod, Ghdc, Ndrg4, Actr3b, Myo1c, Setdb2, Drd2, Higd2a, Pcdhgb1, Ecel1, U2af1, Ube2d2a, Pm20d2, Hrh2, Tafa5, Dennd1a, Phip, Mllt10, Slc35b2, Uba52, Mlip, Mpz,
Lpo, Plekhb2, Cib1, Pacs1, Asb15, Tpk1, Plekha3, 1700028K03Rik, Ltv1, Bcas2, Tmem101, Khnyn, E2f3, Dhx40, Ecsit, Cyb5r1, Slc25a3, Hbs1l, Klhdc1, Recql, Rnf17, Rps3a1, Ccz1, Ifi30, Dner,
Vrk3, Zfp825, Lurap1, Rnf41, Pcbd2, Rpl35a, Klhl26, Wasf1, Tbk1, Plekhm2, Hs6st3, Nras, Slc8a2, Arl6ip5, Trim45, Fbxo17, Pspc1, Etf1, Tst, Fbxo5, Ahsa2, Wdr76, Ift46, Rbmxl2, Trpc6,
Snrpc, Pik3r5, S1pr3, Nfrkb, Rdh5, Lrrk1, Dus1l, Mmp23, Ctr9, Emb, Pnp, Trmt1, Pcna, Brme1, Erc2, Rps23rg1, Phykpl, Atp6v0c, Adprhl1, Gins1, Uqcrq, Slc38a10, Lemd3, Vav1, Wfs1,
Stxbp1, C2cd4c, Pms1, Tusc2, Rhot2, Scx, Cgn, Magel2, Amt, Prrt2, Crim1, Vegfa, Atxn7l3b, Ptpn2, Ndel1, Tram2, Casp9, Emc4, Arhgef2, Celsr2, H2ac8, Glod4, Git2, Msl1, Klf8,
Miga2, Dnlz, Fancg, Ccl5, Zfp369, Elmo2, Heca, Man1c1, Srek1ip1, Bnip1, Kyat1, Kcnh4, Egln2, Gbx2, Matn3, Tha1, Dock7, Pgm3, Septin1, Slc18a1, Map2k3, Gnb3, Fkbp3, Fbxo48, Myd88,
Rpp25, Tmeff2, Kcnab2, Pfkl, Cwc27, Zfp956, Eif4e, Spcs1, Pdyn, Ppfia1, Nfkbil1, Ehd1, Grik4, Nrxn1, Stxbp5l, Ivd, Ndufs1, Rab2b, Strn4, Cdca8, Srd5a1, Ggcx, Pik3c2b, Kpna6, Lypla2
